Set: RPS0A
Species: Saccharomyces cerevisiae
Database: YeastEnrichr library PPI Hubs BioGRID 2018
Set type: interaction partners of the named gene

Genes (86):
- ACS2 (acetate--CoA ligase ACS2)
- ARO1 (pentafunctional protein ARO1p)
- ASC1 (40S ribosomal protein RACK1 ASC1)
- ATG27 (Atg27p)
- BCY1 (cAMP-dependent protein kinase regulatory subunit BCY1)
- BFR1 (Bfr1p)
- BMH2 (14-3-3 family protein BMH2)
- CDC28 (cyclin-dependent serine/threonine-protein kinase CDC28)
- CNS1 (HSP70/90 family co-chaperone CNS1)
- CPR6 (peptidylprolyl isomerase CPR6)
- CSE1 (importin-alpha export receptor)
- DBP2 (DEAD-box ATP-dependent RNA helicase DBP2)
- DED81 (asparagine--tRNA ligase DED81)
- DHH1 (DExD/H-box ATP-dependent RNA helicase DHH1)
- ECM29 (Ecm29p)
- ENP1 (snoRNA-binding rRNA-processing protein ENP1)
- ESC1 (Esc1p)
- FAP1 (Fap1p)
- FAP7 (nucleoside-triphosphatase)
- GCD1 (translation initiation factor eIF2B subunit gamma)
- GCD11 (translation initiation factor eIF2 subunit gamma)
- GIS2 (mRNA-binding translational activator GIS2)
- GLT1 (glutamate synthase (NADH))
- HSP60 (chaperone ATPase HSP60)
- HSP82 (Hsp90 family chaperone HSP82)
- IMD3 (IMP dehydrogenase IMD3)
- KAP123 (karyopherin KAP123)
- KRI1 (Kri1p)
- KRR1 (ribosome biosynthesis protein KRR1)
- LTV1 (ribosome biogenesis protein LTV1)
- MAE1 (malate dehydrogenase (oxaloacetate-decarboxylating))
- MCA1 (Ca(2+)-dependent cysteine protease MCA1)
- MMS22 (Mms22p)
- MON2 (Mon2p)
- MRD1 (RNA-binding ribosome biosynthesis protein MRD1)
- NAF1 (RNA-binding snoRNP assembly protein)
- NIP1 (translation initiation factor eIF3 core subunit c)
- NOC4 (ribosome biosynthesis protein NOC4)
- OTU1 (ubiquitin-specific protease OTU1)
- PAT1 (deadenylation-dependent mRNA-decapping factor PAT1)
- PFK1 (6-phosphofructokinase subunit alpha)
- PRP19 (E3 ubiquitin-protein ligase PRP19)
- PRS3 (ribose phosphate diphosphokinase subunit PRS3)
- PRT1 (translation initiation factor eIF3 core subunit b)
- RIO2 (protein kinase RIO2)
- RPF2 (rRNA-binding ribosome biosynthesis protein RPF2)
- RPG1 (translation initiation factor eIF3 core subunit a)
- RPL16A (60S ribosomal protein uL13 RPL16A)
- RPL24A (60S ribosomal protein eL24 RPL24A)
- RPL4A (60S ribosomal protein uL4 RPL4A)
- RPN10 (proteasome regulatory particle base subunit RPN10)
- RPN11 (proteasome regulatory particle lid subunit RPN11)
- RPS11A (40S ribosomal protein uS17 RPS11A)
- RPS17B (40S ribosomal protein eS17 RPS17B)
- RPS22A (40S ribosomal protein uS8 RPS22A)
- RPS22B (40S ribosomal protein uS8 RPS22B)
- RPS8A (40S ribosomal protein eS8 RPS8A)
- RPS9B (40S ribosomal protein uS4 RPS9B)
- RPT5 (proteasome regulatory particle base subunit RPT5)
- RQC1 (Rqc1p)
- RSP5 (NEDD4 family E3 ubiquitin-protein ligase)
- RVB1 (RuvB family ATP-dependent DNA helicase pontin)
- RVB2 (RuvB family ATP-dependent DNA helicase reptin)
- SAM50 (SAM complex subunit SAM50)
- SCD6 (Scd6p)
- SCP160 (Scp160p)
- SET4 (Set4p)
- SKI8 (SKI complex subunit WD repeat protein SKI8)
- SKT5 (Skt5p)
- SLF1 (Slf1p)
- SLX9 (Slx9p)
- SMT3 (SUMO family protein SMT3)
- SMU2 (Smu2p)
- SRO9 (Sro9p)
- SSA1 (Hsp70 family ATPase SSA1)
- SSB2 (Hsp70 family ATPase SSB2)
- SUI1 (translation initiation factor eIF1)
- TIF4631 (translation initiation factor eIF4G)
- TIF5 (translation initiation factor eIF5)
- TIM44 (protein translocase subunit TIM44)
- TMA108 (Tma108p)
- TMA46 (translation machinery-associated protein TMA46)
- TUB1 (alpha-tubulin TUB1)
- UFD4 (putative ubiquitin-protein ligase UFD4)
- ULP2 (SUMO protease ULP2)
- YHB1 (flavohemoglobin)
